Organism: Mus musculus
Source: RegNetwork

Targets (358):
Ppp4r1, Eda, Clec4f, Shkbp1, Prtg, Sf1, Nup205, Arid1a, Pcdha12, Rhot1, Slc16a10, Atp5f1b, Fgf18, Tm9sf1, Dyrk1b, Spmap2, Chst4, Hdgf, Tmem37, Tmed5, Mll2, Hormad2, Adam22, Magi1, Cd207,
Zfp384, Hif3a, Nos3, Ms4a3, Vegfa, Mup3, Rprd2, Adgrb1, Dnajc13, Pcdha3, Kif3c, Kcnip1, Cngb1, Pitpnc1, Nrcam, Ca10, Kcnc1, Phc3, Apc2, Pla2g10, Pdlim7, Ptpre, Chd1l, Calm3, Penk,
Slc8a1, Cnot9, Ptms, Hesx1, Tigd3, Eif5, Hcrtr1, Ephb2, Pcdha9, Celf1, C2cd2l, Lurap1l, Impa2, Fbxo46, Camk2d, Fam114a2, Igf1r, Cntd1, Chmp7, Zfp282, Dynll2, Ralgapb, Fbxo44, Idh3b, Pcdh10,
Lrp8, Hmga2, Pcdha6, Banf1, Phtf1, Gimap4, Pcdha5, Pbx2, Cbx5, Kif1b, Bex1, Sox13, Dtna, Loxl1, Ankfy1, Vapa, Nrsn1, Zfp385a, Mex3a, Map4, Snx13, Rnf20, Ly6c2, Nipsnap1, Tet3,
Wfdc5, Arhgap26, Commd7, Synm, Tmod2, Dlg2, Fndc3b, Cxcl5, Por, Myl3, Rab34, Igf2r, Robo2, Pcdha11, Hic2, Zcchc12, Accsl, Vac14, Rbm33, Prkar2a, Rab14, BC032203, Rab13, Nol4l, Cdc27,
Rreb1, Prx, Tmem176b, Kalrn, Enox2, Tmem260, Prrg3, Serpina3b, Retreg3, Plxna4, Ssbp2, Sh3rf1, Dnm3, Cdh10, Akap6, Map4k4, Csnk1g1, Plk1, Prl7b1, Vav1, Nmnat2, Cldn34b2, Cadm4, Letm2, Hebp1,
Btnl2, Prkch, Palmd, Sgms1, Zbtb34, Scn4a, Myo1c, Cdc42, Wfdc3, Sez6l2, Mta3, Slc25a17, Pakap, Adamts19, Mpp2, Exosc7, Tanc2, Anxa2, Neurod2, Pak5, Rhoa, Oxct1, Zfp410, Pcnx3, Slc16a2,
Rad54l2, Fndc5, Rtkn2, Nabp2, Tjp1, Myo9a, Tex26, Astn2, Trim44, Fezf2, Emc10, Med13l, Abhd17a, Kdm2a, Neo1, Klhl29, Gpr137, Ralgps2, Ppp4r3a, Abpb, Atxn7l1, Rtn1, Dnah2, Phf7, Eif4g1,
Pcdha4, Asgr1, Klk5, Krt27, Ubn1, Atxn2l, Smg7, Pcdha10, Clvs1, Inpp5j, Pisd, Ocstamp, Slc24a2, Vezf1, BC057079, Ranbp10, Serf2, Fst, H2az2, Rxrg, 9030619P08Rik, Isoc1, Arcn1, Tmod4, Rock2,
Tsnaxip1, Atp6v1f, Mtmr4, Kcnk12, Fbxl20, Phf23, Mapre2, Slc24a3, Mief1, Pcdha8, Acvr2b, Adgrl1, Ccdc93, Sparc, Luzp1, Pcnx1, Nox4, Tcaf1, Yeats4, Rgs9bp, Gga1, Kdelr1, Zfp446, Mapk14, Phyhip,
Socs2, Ikzf4, Phldb1, Atp1a3, Gpr162, Dlg1, Btk, Ppp6r1, Tmco5b, Lypd4, Adck1, Il10, Tcf12, Rere, Grxcr2, Apba1, Adam10, Rae1, Lpcat3, Hoxb5, Fezf1, App, Mat2a, Ca14, Tmem216,
C130073F10Rik, Ankrd52, Dgka, Kcnc2, Gsk3b, Pcdhac2, AI593442, Rusc1, Vcl, Carmil3, Slc33a1, Pbx1, Anks1, Cnih2, Tnfaip8l2, Nr1d1, Atxn7l3, Insc, Mid2, Lyz3, Pcdha1, Pak6, Gcnt1, Slc37a2, Elp4,
Sel1l3, Rnf26, Pcdha2, Slc30a3, Bfsp2, Defb20, Itgav, Xpr1, Ptprg, Ciart, Pcdhac1, Sycp3, Tead1, Cwc27, Kcnd3, Lclat1, Cpne6, Cbfa2t3, Pik3r1, Phlpp2, Prlr, Bcl7a, Slc4a8, Egflam, Enpp2,
Pcdha7, Pcdh9, Reg3g, Miip, Coro2b, Slc22a23, Psg19, Pcp4l1, Parpbp, Ric8b, Gabarap, Dock1, Crtac1, Ak2, Dpt, Ly6c1, Sec31b, Atxn1l, Mapk7, Tmem147, Bcl6b, Nfatc3, Prrt2, Fam53b, Efnb1,
AW554918, G6pc1, Tcf15, Txndc8, Mecp2, Pmepa1, Csnk1d, Gap43

Regulator: mmu-miR-882 (microRNA 882)
